# enlarged popliteal lymph nodes

Organism: Mus musculus
Source: Mouse Genome Informatics, Mammalian Phenotype annotations of single-gene genotypes

increased size of the lymph nodes which drain the legs

Genes whose perturbation gives this phenotype (2):
- Gt(ROSA)26Sor (gene trap ROSA 26, Philippe Soriano): Gt(ROSA)26Sor<tm1.1(DUX4*)Plj>/Gt(ROSA)26Sor<+> PMID:29415061
- Hr (Hr, lysine demethylase and nuclear receptor corepressor): Hr<USP>/Hr<USP> PMID:7640630

Identifier: MP:0009635
Synonyms: increased popliteal lymph node size
Parent terms: is a abnormal popliteal lymph node morphology
